Disease: Boomerang dysplasia
Species: Rattus norvegicus
Database: Alliance of Genome Resources disease annotations
Description: An osteochondrodysplasia that is characterized by severe dwarfism, dislocated joints, club feet, distinctive facies and dysplastic tubular bones with boomerang-like bowing, has material basis in heterozygous mutation in the FLNB gene on chromosome 3p14.
Identifier: DOID:0050680
Synonyms: boomerang-like skeletal dysplasia; dwarfism with short, bowed, rigid limbs and characteristic facies; Piepkorn dysplasia
Parent terms: is a osteochondrodysplasia; is a Facies; is a Dwarfism
Evidence codes: IEA electronic annotation

Associated genes (1):
- Flnb (filamin B): implicated via orthology, IEA based on FLNB (Hsa)
